# Infant T Acute Lymphoblastic Leukemia

Organism: Homo sapiens
Source: DisGeNET, all sources
Class: Neoplastic Process

Score below 0.1, mostly text-mined (75):
- NOTCH1 (notch receptor 1)
- TAL1 (TAL bHLH transcription factor 1, erythroid differentiation factor)
- MYC (MYC proto-oncogene, bHLH transcription factor)
- AKT1 (AKT serine/threonine kinase 1)
- BCL2 (BCL2 apoptosis regulator)
- FOXO3 (forkhead box O3)
- TLX1 (T cell leukemia homeobox 1)
- KMT2A (lysine methyltransferase 2A)
- TRBV20OR9-2 (T cell receptor beta variable 20/OR9-2 (non-functional))
- TP53 (tumor protein p53)
- TLX3 (T cell leukemia homeobox 3)
- FBXW7 (F-box and WD repeat domain containing 7)
- ARSA (arylsulfatase A)
- BCR (BCR activator of RhoGEF and GTPase)
- CCND2 (cyclin D2)
- CD7 (CD7 molecule)
- CD33 (CD33 molecule)
- CD34 (CD34 molecule)
- CD47 (CD47 molecule)
- CD59 (CD59 molecule (CD59 blood group))
- CDK4 (cyclin dependent kinase 4)
- CDKN2A (cyclin dependent kinase inhibitor 2A)
- CDKN2B (cyclin dependent kinase inhibitor 2B)
- CSF2 (colony stimulating factor 2)
- CTNNB1 (catenin beta 1)
- CYLD (CYLD lysine 63 deubiquitinase)
- DNMT3A (DNA methyltransferase 3 alpha)
- ATN1 (atrophin 1)
- DUSP1 (dual specificity phosphatase 1)
- FCER2 (Fc epsilon receptor II)
- FLT3 (fms related receptor tyrosine kinase 3)
- HES1 (hes family bHLH transcription factor 1)
- IFNG (interferon gamma)
- IGFBP7 (insulin like growth factor binding protein 7)
- IL3RA (interleukin 3 receptor subunit alpha)
- JAK1 (Janus kinase 1)
- JAK3 (Janus kinase 3)
- KIT (KIT proto-oncogene, receptor tyrosine kinase)
- KRT7 (keratin 7)
- LMO1 (LIM domain only 1)
- LYL1 (LYL1 basic helix-loop-helix family member)
- MEF2C (myocyte enhancer factor 2C)
- AFDN (afadin, adherens junction formation factor)
- MME (membrane metalloendopeptidase)
- NFATC3 (nuclear factor of activated T cells 3)
- NOTCH3 (notch receptor 3)
- NRAS (NRAS proto-oncogene, GTPase)
- NUP98 (nucleoporin 98 and 96 precursor)
- PAX5 (paired box 5)
- PDGFRA (platelet derived growth factor receptor alpha)
- ABCB1 (ATP binding cassette subfamily B member 1)
- PIK3CA (phosphatidylinositol-4,5-bisphosphate 3-kinase catalytic subunit alpha)
- PIK3CB (phosphatidylinositol-4,5-bisphosphate 3-kinase catalytic subunit beta)
- PIK3CD (phosphatidylinositol-4,5-bisphosphate 3-kinase catalytic subunit delta)
- PIK3CG (phosphatidylinositol-4,5-bisphosphate 3-kinase catalytic subunit gamma)
- PLK1 (polo like kinase 1)
- MAPK7 (mitogen-activated protein kinase 7)
- PSMB6 (proteasome 20S subunit beta 6)
- RAP1GDS1 (Rap1 GTPase-GDP dissociation stimulator 1)
- SET (SET nuclear proto-oncogene)
- STAT3 (signal transducer and activator of transcription 3)
- TSN (translin)
- YY1 (YY1 transcription factor)
- MLLT10 (MLLT10 histone lysine methyltransferase DOT1L cofactor)
- KHDRBS1 (KH RNA binding domain containing, signal transduction associated 1)
- DLL1 (delta like canonical Notch ligand 1)
- SCLY (selenocysteine lyase)
- DLL4 (delta like canonical Notch ligand 4)
- SHQ1 (SHQ1, H/ACA ribonucleoprotein assembly factor)
- POGLUT1 (protein O-glucosyltransferase 1)
- PRDM16 (PR/SET domain 16)
- IRX3 (iroquois homeobox 3)
- BAALC (BAALC binder of MAP3K1 and KLF4)
- ASRGL1 (asparaginase and isoaspartyl peptidase 1)
- MIR30A (microRNA 30a)

UMLS: C4288891
